Hypopharyngeal squamous cell carcinoma
Homo sapiens, miEAA, MNDR precursor

microRNAs (3):
hsa-mir-21 hsa-mir-451a hsa-mir-504
